Compound: PLOCABULIN
Species: Homo sapiens
Database: DGIdb

Targets (15):
- TUBA1A (tubulin alpha 1a): inhibitor; ChEMBL
- TUBA1B (tubulin alpha 1b): inhibitor; ChEMBL
- TUBA1C (tubulin alpha 1c): inhibitor; ChEMBL
- TUBA3C (tubulin alpha 3c): inhibitor; ChEMBL
- TUBA3E (tubulin alpha 3e): inhibitor; ChEMBL
- TUBA4A (tubulin alpha 4a): inhibitor; ChEMBL
- TUBB (tubulin beta class I): inhibitor; ChEMBL
- TUBB1 (tubulin beta 1 class VI): inhibitor; ChEMBL
- TUBB2A (tubulin beta 2A class IIa): inhibitor; ChEMBL
- TUBB2B (tubulin beta 2B class IIb): inhibitor; ChEMBL
- TUBB3 (tubulin beta 3 class III): inhibitor; ChEMBL
- TUBB4A (tubulin beta 4A class IVa): inhibitor; ChEMBL
- TUBB4B (tubulin beta 4B class IVb): inhibitor; ChEMBL
- TUBB6 (tubulin beta 6 class V): inhibitor; ChEMBL
- TUBB8 (tubulin beta 8 class VIII): inhibitor; ChEMBL
